Single Strand Base Excision DNA Repair Impairment in Cancer
Homo sapiens, Enrichr library Elsevier Pathway Collection

Set type: genes taking part in a curated pathway
Resource: http://www.transgene.ru/disease-pathways/

Genes (17):
- APEX1 (apurinic/apyrimidinic endodeoxyribonuclease 1)
- FEN1 (flap structure-specific endonuclease 1)
- LIG1 (DNA ligase 1)
- LIG3 (DNA ligase 3)
- MIR16-1 (microRNA 16-1)
- MIR34C (microRNA 34c)
- MPG (N-methylpurine DNA glycosylase)
- MUTYH (mutY DNA glycosylase)
- NTHL1 (nth like DNA glycosylase 1)
- OGG1 (8-oxoguanine DNA glycosylase)
- PCNA (proliferating cell nuclear antigen)
- PNKP (polynucleotide kinase 3'-phosphatase)
- POLB (DNA polymerase beta)
- POLE (DNA polymerase epsilon, catalytic subunit)
- TDG (thymine DNA glycosylase)
- UNG (uracil DNA glycosylase)
- XRCC1 (X-ray repair cross complementing 1)
